# Encephalopathy progressive optic atrophy

Organism: Homo sapiens
Source: Enrichr library Rare Diseases AutoRIF ARCHS4 Predictions
Set type: genes associated with a disease
Resource: https://amp.pharm.mssm.edu/geneshot/

Genes (200):
ABCA2, ABHD12, ABR, ACAP3, ACO2, ADAM11, ADGRB2, ADORA1, AGAP3, AK5, ANKRD24, APLP1, ARHGEF25, ASPHD1, ASPNAT, ATP1A3, ATP2B2, ATP2B3, ATP6V0A1, B3GAT1, BCL2L2, BRSK1, BSN, CA11, CABP1,
CADM3, CALM3, CAMK2A, CAMK2B, CAMKK2, CAMTA2, CARNS1, CCK, CDK18, CEND1, CHD5, CHN1, CHRM1, CLIP3, CLPTM1, CLSTN3, CNTNAP1, COBL, CPLX1, CPLX2, CTIF, CTSB, DAGLA, DBNDD2, DIRAS1,
DIRAS2, DLG4, DLGAP1, DNAJB2, DNAJC6, DNM1, DOCK3, EPB41L1, EPB41L3, FAIM2, FAM131B, FAM163B, FBXL16, GABARAPL1, GABBR1, GABRA1, GABRD, GAS7, GDI1, GOT1, GPRC5B, GRIN1, HAPLN4, HCN2, HPCA,
HPCAL4, IDS, IGSF8, IPO13, IQSEC2, IQSEC3, ITPK1, JPH3, KCNA2, KCNC1, KCNC3, KCNIP3, KCNJ4, KCNJ9, KCNS1, KCNT1, KIAA0930, KIF1A, KIF5A, KLC2, LGI3, LMTK3, LYNX1, MAP1A, MAP3K10,
MAP6D1, MAPK8IP1, MAPK8IP2, MAPRE3, MBP, MCF2L, MRAS, MTURN, NCDN, NCS1, NDRG2, NDRG4, NGEF, NPTX1, NPTXR, NRGN, NRXN2, OLFM1, PACSIN1, PAQR6, PCDHGC5, PDXK, PDZD4, PEX5L, PHF24,
PHYHIP, PI4KA, PIP5K1C, PKD1, PLD3, PLEKHB1, PLEKHM2, PNMA8B, PPFIA3, PPFIA4, PPP2R2C, PPP3R1, PRKAR1B, PSAP, PSD, PTGDS, QDPR, RAB3A, RAB6B, RAP1GAP, RAPGEF4, RASGRF1, RIMS3, RP5-1187M17.10, RPH3A,
RUNDC3A, SCAMP5, SCN1B, SCN2B, SEPTIN4, SEPTIN5, SIRPA, SLC12A5, SLC17A7, SLC1A2, SLC22A17, SLC25A23, SLC6A17, SLC6A7, SLC8A2, SNAP25, SNAP91, SNCB, SNPH, SORT1, SPRYD3, SPTAN1, SPTBN4, STX1A, STX1B,
STXBP1, SULT4A1, SV2B, SYN1, SYN2, SYNGR1, SYP, SYT1, TEF, THRA, TMEM151A, TMEM151B, TMEM235, TMEM59L, TOLLIP, TOM1L2, TPPP, TUBB4A, UNC13A, VAMP2, VSNL1, WBP2, YWHAG, YWHAH, ZNF365
